microRNA set: stress-induced premature senescence (GO:0090400)
Species: Rattus norvegicus
Database: miEAA, GO Annotations indirect mature

microRNAs (8):
rno-miR-9a-5p, rno-miR-34a-5p, rno-miR-200a-3p, rno-miR-140-5p, rno-miR-138-5p, rno-miR-350, rno-miR-24-3p, rno-miR-93-5p
